C110 non-peptidase homologs (C110-NPH)
Drosophila melanogaster, FlyBase gene groups

Identifier: FBgg0001491
Parent terms: subgroup of Cysteine-type non-peptidase homologs (C-NPH)

Members (1):
- Hil (Hillarin)
